# MAP3K3

Organism: Homo sapiens
Source: miEAA, miRTarBase mature

microRNAs (42):
hsa-miR-1271-5p, hsa-miR-188-5p, hsa-miR-20b-5p, hsa-miR-193b-3p, hsa-miR-19b-2-5p, hsa-miR-6774-5p, hsa-miR-1182, hsa-miR-145-5p, hsa-miR-140-3p, hsa-miR-132-3p, hsa-miR-182-5p, hsa-miR-96-5p, hsa-miR-193a-3p, hsa-miR-19a-5p, hsa-miR-181d-5p, hsa-miR-181b-5p, hsa-miR-183-5p, hsa-miR-17-5p, hsa-miR-6804-5p, hsa-miR-1178-5p, hsa-miR-3613-3p, hsa-miR-6753-3p, hsa-miR-759, hsa-miR-106b-5p, hsa-miR-93-5p,
hsa-miR-19b-1-5p, hsa-miR-20a-5p, hsa-miR-4328, hsa-miR-181a-5p, hsa-miR-4779, hsa-miR-3140-3p, hsa-miR-2052, hsa-miR-519d-3p, hsa-miR-4754, hsa-miR-181c-5p, hsa-miR-124-3p, hsa-miR-892b, hsa-miR-9-5p, hsa-miR-6885-3p, hsa-miR-328-5p, hsa-miR-3119, hsa-miR-7107-3p
